# oxygen carrier activity

Organism: Escherichia coli K-12
Source: Gene Ontology annotations
Aspect: molecular function
Evidence codes: IEA electronic annotation

Binding to oxygen and delivering it to an acceptor molecule or a specific location.

Genes annotated directly (1):
- hmp (nitric oxide dioxygenase): enables, IEA

Identifier: GO:0005344
Parent terms: is a molecular carrier activity
